esophageal carcinoma
Caenorhabditis elegans, Alliance of Genome Resources disease annotations

A esophageal cancer that has material basis in abnormally proliferating cells derives from epithelial cells.

Identifier: DOID:1107
Synonyms: cancer of esophagus; cancer of oesophagus; carcinoma of esophagus; carcinoma of oesophagus; esophageal carcinoma, somatic
Parent terms: is a carcinoma; is a esophageal cancer
Child terms with annotated genes: esophagus squamous cell carcinoma (124); esophagus adenocarcinoma (40)
Evidence codes: IEA electronic annotation

Associated genes (6):
- aat-1 (Large neutral amino acids transporter small subunit 1): marker via orthology, IEA based on SLC7A5 (Hsa)
- aat-2 (Amino Acid Transporter): marker via orthology, IEA based on SLC7A5 (Hsa)
- aat-3 (Large neutral amino acids transporter small subunit 1): marker via orthology, IEA based on SLC7A5 (Hsa)
- akt-1 (Serine/threonine-protein kinase akt-1): implicated via orthology, IEA based on AKT1 (Hsa)
- akt-2 (Serine/threonine-protein kinase akt-2): implicated via orthology, IEA based on AKT1 (Hsa)
- sta-1 (Signal transducer and activator of transcription 1): implicated via orthology, IEA based on STAT3 (Hsa)

Further genes annotated to more specific terms (147):
abl-1, acr-10, acr-11, acr-14, acr-15, acr-16, acr-19, acr-25, acr-3, acr-7, acr-8, acr-9, agt-1, atm-1, bec-1, brc-1, C18H7.4, C25A8.5, C35E7.10, C53B4.3, C55C3.4, cah-5, cdc-5L, cdh-4, cec-1,
ced-3, ced-9, ceh-2, ceh-20, ceh-40, ceh-60, cpr-1, cpr-2, cpr-3, cpr-4, cpr-5, cpr-6, cpr-8, cpr-9, crt-1, csp-3, cyp-29A4, cyp-44A1, daf-12, daf-4, dbl-1, DC2.5, dhs-7, dhs-8, din-1,
dpf-1, dpf-2, E04F6.15, eat-2, efn-2, efn-3, efn-4, egl-15, ercc-1, exc-14, F23C8.7, F32A5.8, F32H5.1, F35B3.7, F56A4.3, F56A4.4, F57B9.8, F59A3.8, fkh-7, frk-1, frm-1, fubl-1, fubl-2, fubl-3, fubl-4,
gap-2, glt-4, gpx-3, gpx-4, gpx-5, gst-1, gst-10, gst-23, gst-25, gst-41, haf-7, haf-8, idh-2, ifd-2, jmjd-2, jmjd-3.2, jun-1, K03B8.6, K10H10.6, kin-14, kin-24, kin-26, kin-5, let-23, let-526,
M176.9, mes-2, mlh-1, msh-2, nhr-48, odc-1, pbs-1, pcaf-1, pha-4, ptc-1, ptc-3, R05H5.4, rbr-2, rict-1, rnt-1, set-11, set-16, set-28, set-9, sod-2, sod-3, spe-54, ssu-1, T06C10.3, T13H5.8,
T21G5.1, T25B9.4, tcab-1, trt-1, unc-38, unc-40, unc-63, utx-1, vab-1, vab-2, ver-1, ver-3, ver-4, W07B8.4, xpo-1, Y116A8C.24, Y43C5B.2, Y45G12C.3, ZC581.7, ZK622.1, zmp-5, zmp-6
